Organism: Homo sapiens
Source: Enrichr library Rummagene transcription factors
Set type: gene sets mined from supplementary tables of open-access papers
Resource: https://rummagene.com/

Genes (53):
ACLY, ALDH18A1, APEX1, AR, ARID1A, BCL9, CD2AP, CHCHD3, CSE1L, CSTF1, DDX39B, EIF4H, FKBP4, GTF2I, GYS1, H2AC4, H2AC8, H2AZ2, H3C13, H3C14, H3C15, HCFC1, HMGB1, HOXB13, HSD17B4,
IMPDH2, ITPRID2, LONP2, NEDD8, NFIX, PFN1, PRDX4, PRPF6, RBM10, RBM15, RBM4, RNF40, RPL26, RPL26L1, RPS27A, RPSA, RPSA2, SCP2, SEC31A, SMARCA4, SMARCC1, SMARCC2, SMARCD2, SMARCE1, SRRM2,
SRSF10, TLE3, WDHD1

Set: PMC8770127-41586 2021 4246 MOESM14 ESM.xlsx-Extended Figure 5d-AR Interactome AR
Study: PMC8770127
